PD128589
Homo sapiens, Probes & Drugs

Targets (4):
- EGFR (epidermal growth factor receptor): biochemical pActivity 6.68
- FGF2 (fibroblast growth factor 2): biochemical pActivity 6.99
- KDR (kinase insert domain receptor): biochemical pActivity 8.54
- PDGFRB (platelet derived growth factor receptor beta): biochemical pActivity 7.26
